Set: Acute periodontitis
Species: Homo sapiens
Database: Enrichr library DisGeNET
Set type: genes associated with a disease
Resource: https://www.disgenet.org

Genes (45):
BRINP3 CCL5 CCR5 CD14 CDKN2A CDKN2B CDKN2B-AS1 CTSC CXCL8 CYBA DECR1 FPR1 GATA3 GLT6D1 HTRA1 IFNG IL10 IL12RB2 IL13 IL18 IL1A IL1B IL1RN IL4 IL6
IRF5 MMP2 MMP3 MMP8 MMP9 MT-CO2 NOD1 NOD2 PLG PRDM1 PTGS2 SLAMF7 SLC23A1 STAT1 TGFBRAP1 TIMP2 TLR4 TNF TREM1 VDR
